Organism: Bos taurus
Source: Gene Ontology annotations
Aspect: molecular function
Evidence codes: IBA biological aspect of ancestor; IEA electronic annotation; ISS sequence or structural similarity

Genes annotated directly (2):
- CLEC7A (C-type lectin domain containing 7A): enables, IEA; ISS; IBA
- PTX3 (pentraxin 3): enables, IEA

GO term: (1->3)-beta-D-glucan binding
Binding to a (1->3)-beta-D-glucan.
Identifier: GO:0001872
Synonyms: 1,3-beta-D-glucan binding
Parent terms: is a polysaccharide binding
